microRNA set: mir-1732
Species: Gallus gallus
Database: miEAA, miRBase Family precursor

microRNAs (3):
- gga-mir-1732-2
- gga-mir-1732-1
- gga-mir-1732-3
